GO term: telomere capping
Species: Xenopus tropicalis
Database: Gene Ontology annotations
Description: A process in which telomeres are protected from degradation and fusion, thereby ensuring chromosome stability by protecting the ends from both degradation and from being recognized as damaged DNA. May be mediated by specific single- or double-stranded telomeric DNA binding proteins.
Identifier: GO:0016233
Synonyms: telomere end protection
Parent terms: is a telomere maintenance
Child terms with annotated genes: protection from non-homologous end joining at telomere (3)
Aspect: biological process
Evidence codes: IBA biological aspect of ancestor; IEA electronic annotation

Genes annotated directly (4):
- acd (ACD shelterin complex subunit and telomerase recruitment factor): acts upstream of or within, IEA | involved in, IBA
- pot1 (protection of telomeres 1): involved in, IBA
- tinf2 (TERF1 (TRF1)-interacting nuclear factor 2): acts upstream of or within, IEA | involved in, IBA
- stn1 (STN1, CST complex subunit): acts upstream of or within, IEA

Further genes annotated to more specific terms (3):
terf2 terf2ip dclre1b
